Organism: Mus musculus
Source: ChIP-Atlas target genes
Method: ChIP-seq peaks within 1 kb of the transcription start site, averaged over public experiments; at most 1,000 genes are listed

Genes ranked by mean peak score (1000):
Or13a24, Serpina1d, Ltn1, 2610028H24Rik, Pld2, Pex3, Adat2, Txndc2, Klhl20, Xtbd1, Or10s1, Mrpl44, Dcaf12, Tcim, Mrpl21, Ighmbp2, Tatdn3, Nsl1, Nudt15, Acsf3, Mrpl39, Sf3a3, Mnat1, Rad54l2, Opa1,
Nme1, Med23, Commd2, Rps27rt, Rab13, Wdr36, Stx18, Mrps31, Ccdc57, Cpsf1, Drg2, Wdr31, Nsfl1c, Mtg1, Trp53rkb, Ints10, Asb4, Chordc1, Serpina11, Zfp560, Trip4, Mrpl20, Percc1, Ndufaf1, Ncbp2,
Alkbh3, Ncbp2as2, Ap1g1, Mrpl1, Psmg3, Bach1, Man1b1, Timm10, Mrps18c, Helq, Dus1l, Ap3s2, H4c11, Tbc1d19, Sspn, Snrnp200, 1810024B03Rik, Mterf4, Srp19, Mtf2, Fbxw8, Polr1has, Polr1h, Pcgf5, Ndufs3,
Kbtbd4, Acp2, Med4, Il1r1, Dcp1a, Galk2, Cops2, Ube2j2, Stoml2, Zbtb20, Aurkaip1, Gtf3c3, Usp30, Dcaf10, Oxr1, Exoc2, Zfp119a, Cdk5rap1, Mterf1b, Zcchc4, Trub2, Cmklr2, Dmap1, Top3b, Ppil3,
Pacsin2, Nif3l1, Cenpu, Dnajc24, Chd8, Vps51, Ogt, Dpy19l4, Krr1, Agk, Zfp119b, Tmem101, Btbd8, 5730455P16Rik, Tma16, Rrp15, Sntb2, Smg8, Ubac2, Ap4e1, Zfp959, Man2b2, Dnajc11, Bms1, Zbtb40,
Tchp, Mrpl30, Mitd1, Cstf2t, Tomm22, Taco1, Eif3f, Ssbp1, Psph, Cct6a, Trp53rka, Polr2j, Gfm1, Cdiptos, Cdipt, Ccdc88a, Mettl25, Ccdc59, Snx12, Mphosph10, Mcee, Uspl1, Mpp7, Ybey, Mcm3ap,
A630076J17Rik, Nmnat1, Lzic, Nuf2, Ccnc, Adprs, Kansl3, Nup54, Kctd5, Slc33a1, Nsa2, Gfm2, Tars2, Tsku, Polr1b, Aaas, H4c3, Eif4e2, Lrrc59, Rad1, Plekhm3, Brix1, Ncam1, Zfp770, Mllt3,
Gpatch8, Gpr150, Psmf1, Notch2, Cnot10, Rps19bp1, Ccar2, Dhrs13, Ncbp3, Spp2, Mterf1a, Hspe1, Hspd1, Vps13d, Maneal, Gas2, Ccz1, Wdr11, Ark2n, Mrpl17, Tefm, Tmem242, Gnb2, Wdr26, Uchl5,
Ro60, Wdr70, Ap1ar, Hemk1, Ints1, Dffb, Cep104, Tut1, Rabggta, Txnl4b, Dhx38, Yipf2, Timm29, Ubap1l, Brf2, Tob2, Snrnp27, Cops8, Capn9, Spns1, Rps20, Lmx1b, Dynlt2b, Cstpp1, Prrg2,
Nosip, Ddx18, Pcid2, Fra10ac1, Dusp12, Cul4a, Palb2, Ist1, Dctn5, C1qa, Nle1, Ulk2, Kpna3, Gne, Antkmt, Gosr1, Knl1, Pkp4, Ccdc148, Nagpa, Rbm34, Ppip5k2, Gin1, Ints12, Gstcd,
Mtmr9, Ambra1, Snrpd1, Psmd6, Pcmtd1, Sec22b, Ttc4, Bod1l, Kcnh1, Eps15, Ddx56, Rbm17, Lsg1, Armc1, Arl14ep, Rhot1, Isy1, Xrn1, Polq, Gins3, Ttc5, Zfp827, Gorasp2, Tinf2, Tmem222,
Ndufa12, Edc4, Dync2h1, Dcun1d5, Tmcc1, Dhx33, Lpar1, Runx1t1, Utp3, Vps25, Cox7a2, Atg101, Ift46, Calm1, Chchd2, Ints4, Cltc, Pigo, Exosc6, Rpl5, Itgb3bp, Efcab7, Cdc16, Zmpste24, Wdr95,
Tyw3, Cryz, Got2, Sphk2, Rpl18, Angpt1, Shcbp1, Tmem41b, Ctnnb1, Ciao3, Ndufs7, Gm13290, Gm13289, Gm13288, Gm13285, Stat3, Rps29, Slc39a13, Rpl29, Ndufaf7, Cebpz, Pafah2, Fut10, Cenps, Wdr25,
Wars1, Proser1, Pigq, Nhlrc3, Eefsec, Get1, Wwp1, Gcg, Dnttip2, Slc39a3, Thoc1, Adnp, Fam227b, Dtwd1, Gtf2h2, Gstz1, Mfsd1, Aar2, Zfpl1, Cdca5, Stx16, Trmt13, Rdm1, Spty2d1, Cfap298,
Telo2, Psmd3, Polr3b, Rbbp5, Rpl9, Lias, Zfx, Snrpb2, Rps7, Nfat5, Rint1, C1galt1c1, Rapgef1, Wdr24, Rdh14, Rbm28, Zc3h6, Mtbp, Mrpl13, Mdp1, Tab1, Rgl2, Sppl2a, Sdhaf3, Nploc4,
Asmt, Med17, Ints14, Rptor, Pigc, Mks1, Ccdc77, Btbd17, 4930558K02Rik, Vmn1r4, Ric3, Pvr, Gtf2h3, Eif2b1, Rnf187, Ppp1r11, Rmp24, Dguok, Or13a26, Ddost, Iftap, Cct8, Emc7, Wtap, Tfpt,
Prpf31, Exosc4, Plcb1, Cox19, Tox4, Rab2b, Pxt1, Gpx3, Ggct, B4galt7, Vps28, Mtres1, Rrp1, Ankrd46, Pxk, H4c4, Srp68, Nvl, Nsmce4a, Sorbs2, Haspin, Zfp609, Kifc3, Zfp11, Rcan1,
Htra2, Rsl24d1, Lysmd2, Rpl27, Pls1, Trap1, Ssrp1, Ptpn21, C1qbp, Drc8, Mmadhc, Mkrn2, Zbtb45, Tex26, Ins1, Banp, Znhit3, Trmt44, Abcd4, Gtf3c5, Snrpa1, Gmfb, Eif3g, H3c6, G6pc2,
Tmem203, Stat1, Rnf7, Nelfb, Ndor1, Uevld, Polr3a, Naaladl2, Mrpl3, Syt7, Obi1, Fam110b, Rbm45, Fancd2, Emc3, Tjp3, Ndufb7, Them4, Mrpl58, Det1, Lrriq3, Fpgt, Vwa2, Ino80b, Snrpc,
Mrps2, Pdss1, Snrpe, Asxl1, Rbm48, Pex1, Kcnj13, Gtf2h4, Aldh5a1, Zfp623, Pcyt1a, Crls1, Vta1, Sh3gl1, Tsen15, Pcbp2, Ndrg3, Jrk, Usp16, Sft2d2, Mrpl12, Fhit, Pfdn5, Rps3a1, Smim31,
Mkx, Kdm1a, Calm3, Fubp3, Ptpn3, Dynlt2a2, Dynlt2a3, Bola3, Ermardl2, Polr2m, Mrpl53, Tsfm, Ccdc174, Tmbim4, Thg1l, Kmt2d, Klhl1, Mapkapk5, Atf6, Tsnax, Mrln, Dhx16, Coq3, Eid3, Saal1,
Rab12, Mical3, Bloc1s6, Wdr46, Pfdn6, Ndufs2, Atp5mc3, Sec24d, Pih1d2, Nkapd1, Pemt, Srek1ip1, Eif2b3, Cwc27, Tcte3, Ermardl1, Ndufc2, H2bc12, H2ac12, Synj1, Repin1, Mff, Dph7, Abcc4, Zfp523,
Rab23, Arl8b, Tbc1d7, Acbd6, Zscan25, Vps18, Pabpc4, Man2c1, H4c12, Ermard, Faah, Esco1, Ermp1, Gde1, Erlec1, Ddx55, Asb3, 2310057M21Rik, Pdcl3, Tshz2, Pde8a, Nipsnap2, Fam3c, D5Ertd579e, 4930453N24Rik,
Rtraf, Eef1ece2, Eef1akmt4, Atp5mj, Alg3, Zfat, Synm, Kcnk13, Atad2b, Ppp4r3b, Fam149b, Ecd, Ift56, Tfap4, Tex2, Ube2g2, Smim8, Nceh1, Rph3al, Zfp433, Gm32687, Mrps23, Orc5, Gcnt2, Fan1,
Slc35a1, Abca14, Hmgxb4, Akr1a1, Wwox, Klhdc4, Gemin7, Ddx1, Pde1c, Mtif2, Kif18a, Prpf18, Rccd1, Nudcd3, Xrcc5, Sugct, Mplkip, Gtpbp10, Champ1, Cdadc1, Polr3f, Pde6c, Ndufs4, Exd2, Dzank1,
Nup133, Hars2, Hars1, Gins4, H3c2, Ube2z, Dhx8, Wdr41, Traf6, Gtf2f2, Gabpb2, Ankle2, Tfb2m, Sumf1, Sar1b, Cnst, Rufy3, Rbm25, Ncald, Ift74, Tmed2, Nek4, Mtmr6, Atad2, Insr,
Atp6v1h, Ubxn10, Pla2g2c, Rab5if, Ppig, Golga3, Slc9a1, Cacybp, Srfbp1, Rubcn, Fyttd1, Mettl9, Gm5795, Sirt6, Mrpl16, Eef1akmt2, Defb1, Ankrd24, Tbcd, Nfkbil1, Gtf2i, Atp6v1g2, Spring1, Slc12a5, Rnft2,
Cipc, Zfp566, Taf3, Mrnip, H3c7, H2bc9, Cep135, Trim65, Snrpd3, Rhbdl2, Gucd1, Cdk5rap2, Snx1, Cmss1, Sez6l, Arap1, Mrps33, Aars2, Zfp398, Zer1, Flywch1, Atl3, Taar4, Zfp518a, Tmem132a,
Ndufaf5, Esf1, Med6, Pex14, Nkap, Zkscan2, Prkce, Frg2f1, Foxj3, Caap1, Zc3h7a, Timm22, Asb6, Dhodh, Zfp212, Tprkb, Rpp14, Nat8f1, Htd2, Amdhd2, Trib1, Slc24a3, Psmc2, Zc3hc1, Arhgef12,
Hif1an, Fem1b, Rpl22, Mt2, Scfd2, Rab33b, Polr3e, Gtse1, Tbc1d14, Gm3488, Gm3317, Gm4791, Zfp729a, Tnpo3, Ythdf2, Xpc, Lsm3, 1110038F14Rik, Klhdc2, Jph3, Cstf1, Aurka, Nomo1, Trip11, Prlr,
Gipc1, Dnajb6, Tmem68, Tgs1, Ndufab1, H3c3, H3c11, Dut, Nudt13, Dusp6, Ccdc107, Zfp13, Prdx1, Kpnb1, Eif2b5, Tbck, Pus10, Aimp1, Lamp1, Adrm1, Hes6, Bmyc, Kdsr, Gm13276, Arhgef1,
Tfip11, Chmp6, Psmg1, Gpn3, Fam216a, Scrib, Ifnz, Map2k5, Vps52, Spry1, Rps18, Pten, Rcan3, Ankrd40, Rnf216, Psmb2, Tafa5, Rimbp3, Frg1, Ssna1, Cog2, Anapc2, Scrn1, Rpl38, Nus1,
Mtln, Strip1, Ppih, Nkain3, Mrpl23, Las1l, Tasor, Cpped1, Zfp943, Zfp942, Tex14, Pcnp, Nufip1, Gpalpp1, Dgkz, Tsn, Crbn, Wiz, Api5, Ufl1, Tcea1, Rrm1, Gm13287, Commd4, Depdc1b,
Ccdc110, Snx5, Phax, Mgme1, Fitm2, Dennd6b, Aldh7a1, Sfswap, Psma1, Enthd1, Cops4, Yju2, Mycbp2, Gpr119, C330018D20Rik, Arhgap12, Anapc10, Abce1, Trdmt1, Tbp, Rfc4, Trip12, Naxe, Luc7l, Fbxo36,
Cpn1, Slx4ip, Mkks, Cct4, Tasp1, Nop58, H4c18, Ddb1, Gtpbp3, Ltbp2, Gramd2b, Fam98b, Zfp35, Tecpr2, Hsp90ab1, Dync1li2, Cinp, Arid1a, Rlf, Nup214, Mettl15, Arb2a, Uqcc3, Tph2, Dtd1,
Dph6, Cdhr1, Aasdh, Ggact, Triap1, Krtap16-1, Gatc, Fgd4, Fbxo22, Utp25, Bltp3a, Zfp944, Zfp758, Cfap144, Ift38, Aqr, 1700037C18Rik, Mdm4, Mapk1ip1l, Atg4c, Srsf11, Ins2, Rtel1, Guf1, Gpr135,
Zfp148, Zcchc14, Tpp2, Hinfp, Diaph1, Zfp738, Zfp41, Smim12, Scaf8, Rpia, Rbm47, Mrps10, Ublcp1, Mtmr10, Clptm1l, Cdk11b, Atpaf1, Zfp426, Tbl1xr1, Gm5148, H2bc4, H2ac6, Zfp661, Mrps5, Gm13275,
Ylpm1, Snrpb, Clcn3, Ube2f, Fam133b, Noc3l, Fbxw7, Fam174b, H4c9, Scel, Atp5mc2, Tmem167b, Nptx2, Kdm2a, Zup1, U2surp, Mtor, Polr2c, Gar1, a, Psmd9, Wbp4, Vps4a, Leng8, Elf1,
Smarca2, Pde4c, Fbxl22, Cox16, Vps72, Ttll4, R3hcc1, Pop4, Pold3, Mlec, Cep120, Ube2b, Slc5a10, Dock9, Chd9, Asf1b, Shld1, Pkdcc, Nudt5, Ndufa5, Hes3, Cdc123, Asb15, Sdad1, Ggnbp2,
Pou2af2, Mettl18, Clns1a, BC055324, Tbl3, Prr14l, Kyat3, Vamp4, Schip1, Washc2, Dnajc16, Tmco4, Mrpl40, Hira, Arih1, Tirap, Pgm2l1, Micu2, Slc29a1, Zfyve9, Txndc9, Spag1, Neu3, Eprs1, Eif5b

Factor: Insm1 (insulinoma-associated 1)
